# regulation of gene silencing by miRNA (GO:0060964)

Organism: Drosophila melanogaster
Source: FlyEnrichr library GO Biological Process 2018
Set type: genes annotated to a Gene Ontology biological process

Genes (10):
- Adar (Adenosine deaminase acting on RNA)
- Atx2 (Ataxin-2)
- Bap55 (Brahma associated protein 55kD)
- DCP1 (Decapping protein 1)
- Dg (Dystroglycan)
- dom (domino)
- gpp (grappa)
- jub (Ajuba LIM protein)
- mael (maelstrom)
- Sdc (Syndecan)
